Signature: Bone_Shammas04_51genes
Species: Homo sapiens
Database: GeneSigDB
Description: Table 1 Gene expression profiles of MMIS myeloma cells after 1 and 7 days of telomestatin treatment *NC  no change
Tissue: Bone
Study organism: Human
Platform: affy_U133A
Source paper: PMID 14760100, Table11

Genes (33):
- AGAP4 (ArfGAP with GTPase domain, ankyrin repeat and PH domain 4)
- ANKRD36B (ankyrin repeat domain 36B)
- AP3D1 (adaptor related protein complex 3 subunit delta 1)
- ARHGAP45 (Rho GTPase activating protein 45)
- DBT (dihydrolipoamide branched chain transacylase E2)
- DDIT4 (DNA damage inducible transcript 4)
- DDX42 (DEAD-box helicase 42)
- H4C3 (H4 clustered histone 3)
- HAUS2 (HAUS augmin like complex subunit 2)
- KIF21B (kinesin family member 21B)
- MYCBP2 (MYC binding protein 2)
- NBPF11 (NBPF member 11)
- NBPF14 (NBPF member 14)
- NCOR2 (nuclear receptor corepressor 2)
- NFE2L1 (NFE2 like bZIP transcription factor 1)
- NOTCH2NLA (notch 2 N-terminal like A)
- PRR29 (proline rich 29)
- RGS1 (regulator of G protein signaling 1)
- RP11-645C24.1
- RRAGC (Ras related GTP binding C)
- SAFB (scaffold attachment factor B)
- SEC24C (SEC24 homolog C, COPII component)
- SLC35E1 (solute carrier family 35 member E1)
- SNRNP70 (small nuclear ribonucleoprotein U1 subunit 70)
- SRRM2 (serine/arginine repetitive matrix 2)
- SRRT (serrate, RNA effector molecule)
- SRSF11 (serine and arginine rich splicing factor 11)
- SRSF4 (serine and arginine rich splicing factor 4)
- TES (testin LIM domain protein)
- TMEM214 (transmembrane protein 214)
- TNPO2 (transportin 2)
- WAC (WW domain containing adaptor with coiled-coil)
- YY1AP1 (YY1 associated protein 1)
